Gene set: probable
Species: Homo sapiens
Database: Harmonizome dataset GeneRIF Biological Term Annotations
Set type: biological term
Association: gene-biological term associations from literature-supported statements describing functions of genes
Measurement: association by literature curation

Genes (142):
- MGRN1 (mahogunin ring finger 1)
- USH2A (usherin)
- IL2RA (interleukin 2 receptor subunit alpha)
- IKZF1 (IKAROS family zinc finger 1)
- KLRC1 (killer cell lectin like receptor C1)
- NHERF1 (NHERF family PDZ scaffold protein 1)
- DRD2 (dopamine receptor D2)
- ADRB2 (adrenoceptor beta 2)
- SERPINF1 (serpin family F member 1)
- PON1 (paraoxonase 1)
- HSPB1 (heat shock protein family B (small) member 1)
- MSI1 (musashi RNA binding protein 1)
- F7 (coagulation factor VII)
- LTO1 (LTO1 maturation factor of ABCE1)
- HADHA (hydroxyacyl-CoA dehydrogenase trifunctional multienzyme complex subunit alpha)
- HSPA1A (heat shock protein family A (Hsp70) member 1A)
- ADORA2A (adenosine A2a receptor)
- PRNP (prion protein (Kanno blood group))
- B2M (beta-2-microglobulin)
- NPC1 (NPC intracellular cholesterol transporter 1)
- CYP3A4 (cytochrome P450 family 3 subfamily A member 4)
- F13A1 (coagulation factor XIII A chain)
- EDA2R (ectodysplasin A2 receptor)
- SOX9 (SRY-box transcription factor 9)
- TFDP1 (transcription factor Dp-1)
- SFRP5 (secreted frizzled related protein 5)
- PEX12 (peroxisomal biogenesis factor 12)
- UBA2 (ubiquitin like modifier activating enzyme 2)
- MMP11 (matrix metallopeptidase 11)
- ALDH1B1 (aldehyde dehydrogenase 1 family member B1)
- MAPK1 (mitogen-activated protein kinase 1)
- SYNGR1 (synaptogyrin 1)
- NAMPT (nicotinamide phosphoribosyltransferase)
- HLA-B (major histocompatibility complex, class I, B)
- TP53 (tumor protein p53)
- RHO (rhodopsin)
- POU3F4 (POU class 3 homeobox 4)
- NR1I2 (nuclear receptor subfamily 1 group I member 2)
- RAD23A (RAD23 nucleotide excision repair protein A)
- EIF3H (eukaryotic translation initiation factor 3 subunit H)
- ICAM1 (intercellular adhesion molecule 1)
- PSMB5 (proteasome 20S subunit beta 5)
- NLGN4X (neuroligin 4 X-linked)
- ADAM10 (ADAM metallopeptidase domain 10)
- PEG10 (paternally expressed 10)
- CDC16 (cell division cycle 16)
- LCN1 (lipocalin 1)
- SIRT1 (sirtuin 1)
- SORL1 (sortilin related receptor 1)
- SPP1 (secreted phosphoprotein 1)
- C9orf72 (C9orf72-SMCR8 complex subunit)
- REEP3 (receptor accessory protein 3)
- PCDH8 (protocadherin 8)
- GCH1 (GTP cyclohydrolase 1)
- CYP1A1 (cytochrome P450 family 1 subfamily A member 1)
- INSL4 (insulin like 4)
- STAR (steroidogenic acute regulatory protein)
- HMMR (hyaluronan mediated motility receptor)
- HLA-DRB1 (major histocompatibility complex, class II, DR beta 1)
- BMPR2 (bone morphogenetic protein receptor type 2)
- HMOX1 (heme oxygenase 1)
- BAAT (bile acid-CoA:amino acid N-acyltransferase)
- GRIN2A (glutamate ionotropic receptor NMDA type subunit 2A)
- CUL4A (cullin 4A)
- EYS (EGF-like photoreceptor maintenance factor)
- APOE (apolipoprotein E)
- PKD1 (polycystin 1, transient receptor potential channel interacting)
- WNK4 (WNK lysine deficient protein kinase 4)
- SLC11A2 (solute carrier family 11 member 2)
- TBC1D24 (TBC1 domain family member 24)
- PECAM1 (platelet and endothelial cell adhesion molecule 1)
- PSEN1 (presenilin 1)
- VEGFA (vascular endothelial growth factor A)
- VDR (vitamin D receptor)
- PLK1 (polo like kinase 1)
- KISS1R (KISS1 receptor)
- AGER (advanced glycosylation end-product specific receptor)
- MAPT (microtubule associated protein tau)
- NRAS (NRAS proto-oncogene, GTPase)
- ERBB2 (erb-b2 receptor tyrosine kinase 2)
- EZR (ezrin)
- PRKCSH (PRKCSH beta subunit of glucosidase II)
- SF1 (splicing factor 1)
- ARHGAP5 (Rho GTPase activating protein 5)
- RHOA (ras homolog family member A)
- SCML2 (Scm polycomb group protein like 2)
- XPC (XPC complex subunit, DNA damage recognition and repair factor)
- MAPK3 (mitogen-activated protein kinase 3)
- WNT5A (Wnt family member 5A)
- MIF (macrophage migration inhibitory factor)
- TLR4 (toll like receptor 4)
- IL1B (interleukin 1 beta)
- EDN1 (endothelin 1)
- PTK2 (protein tyrosine kinase 2)
- NR0B1 (nuclear receptor subfamily 0 group B member 1)
- TRPC6 (transient receptor potential cation channel subfamily C member 6)
- SOD2 (superoxide dismutase 2)
- ADH1A (alcohol dehydrogenase 1A (class I), alpha polypeptide)
- MED26 (mediator complex subunit 26)
- PLP2 (proteolipid protein 2)
- KDM5C (lysine demethylase 5C)
- PDHA1 (pyruvate dehydrogenase E1 subunit alpha 1)
- LNPEP (leucyl and cystinyl aminopeptidase)
- TSPY1 (testis specific protein Y-linked 1)
- NRG3 (neuregulin 3)
- TGIF1 (TGFB induced factor homeobox 1)
- BLVRA (biliverdin reductase A)
- ABCG2 (ATP binding cassette subfamily G member 2 (JR blood group))
- STOM (stomatin)
- TNF (tumor necrosis factor)
- HBE1 (hemoglobin subunit epsilon 1)
- TRPS1 (transcriptional repressor GATA binding 1)
- HLA-A (major histocompatibility complex, class I, A)
- FOXE1 (forkhead box E1)
- SLC37A4 (solute carrier family 37 member 4)
- AR (androgen receptor)
- EMP1 (epithelial membrane protein 1)
- CD44 (CD44 molecule (IN blood group))
- REEP1 (receptor accessory protein 1)
- PKD2 (polycystin 2, transient receptor potential cation channel)
- CYP21A2 (cytochrome P450 family 21 subfamily A member 2)
- GNAS (GNAS complex locus)
- IFNG (interferon gamma)
- RB1 (RB transcriptional corepressor 1)
- ADAM17 (ADAM metallopeptidase domain 17)
- CDK5 (cyclin dependent kinase 5)
- PRDX6 (peroxiredoxin 6)
- PTPN22 (protein tyrosine phosphatase non-receptor type 22)
- NR5A1 (nuclear receptor subfamily 5 group A member 1)
- MED19 (mediator complex subunit 19)
- IL1RAP (interleukin 1 receptor accessory protein)
- OTOF (otoferlin)
- APOA5 (apolipoprotein A5)
- GATA1 (GATA binding protein 1)
- GATA3 (GATA binding protein 3)
- PARM1 (prostate androgen-regulated mucin-like protein 1)
- ANXA13 (annexin A13)
- CDKN2A (cyclin dependent kinase inhibitor 2A)
- MYOC (myocilin)
- ERCC5 (ERCC excision repair 5, endonuclease)
- KRT20 (keratin 20)
- ALDH2 (aldehyde dehydrogenase 2 family member)
